Compound: IVABRADINE
Species: Homo sapiens
Database: Probes & Drugs

Targets (9):
- CHRM2 (cholinergic receptor muscarinic 2): biochemical pActivity 5.47
- DRD3 (dopamine receptor D3): biochemical pActivity 5.58
- HCN1 (hyperpolarization activated cyclic nucleotide gated potassium channel 1): antagonist; biochemical pActivity 5.7; cellular pActivity 5.35
- HCN2 (hyperpolarization activated cyclic nucleotide gated potassium and sodium channel 2): inhibitor, antagonist; biochemical pActivity 5.6; cellular pActivity 5.34
- HCN3 (hyperpolarization activated cyclic nucleotide gated potassium channel 3): antagonist; biochemical pActivity 5.7
- HCN4 (hyperpolarization activated cyclic nucleotide gated potassium channel 4): blocker, antagonist; biochemical pActivity 5.7; cellular pActivity 5.37; drug target
- HTR1A (5-hydroxytryptamine receptor 1A): biochemical pActivity 5.24
- KCNH2 (potassium voltage-gated channel subfamily H member 2): biochemical pActivity 4.52
- SLC6A4 (solute carrier family 6 member 4): biochemical pActivity 4.93
